# hypercalcemia

Organism: Rattus norvegicus
Source: Rat Genome Database disease ontology annotations
Evidence codes: IDA direct assay; ISO sequence orthology

Abnormally high level of calcium in the blood.

Genes annotated directly (18):
- Tnfrsf11b (TNF receptor superfamily member 11B): ISO from CTD PMID:15845617
- Wdr19 (WD repeat domain 19): ISO from ClinVar PMID:23683095
- Pthlh (parathyroid hormone-like hormone): ISO from CTD PMID:10638776
- Calca (calcitonin-related polypeptide alpha): ISO from CTD PMID:1115441
- Cyp27b1 (cytochrome P450, family 27, subfamily b, polypeptide 1): ISO from CTD PMID:20427501
- Kl (Klotho): ISO from CTD PMID:17710231
- Calcr (calcitonin receptor): ISO from CTD PMID:18627265
- Pth (parathyroid hormone): IDA PMID:23261531; ISO from CTD PMID:10638776
- Afg3l2 (AFG3 like matrix AAA peptidase subunit 2): ISO from ClinVar PMID:20725928
- Braf (B-Raf proto-oncogene, serine/threonine kinase): ISO from ClinVar PMID:25741868
- Pth1r (parathyroid hormone 1 receptor): IDA PMID:16036863
- Il6 (interleukin 6): ISO from CTD PMID:10638776
- Casr (calcium-sensing receptor): ISO PMID:12671052; ISO from ClinVar PMID:15591042; ISO PMID:20602573; 1 more
- Tnfsf11 (TNF superfamily member 11): ISO from CTD PMID:15845617
- Tnf (tumor necrosis factor): ISO from CTD PMID:10638776
- Cyp24a1 (cytochrome P450, family 24, subfamily a, polypeptide 1): ISO from CTD PMID:22337913; ISO from ClinVar PMID:25741868
- Slc34a1 (solute carrier family 34 member 1): ISO from ClinVar PMID:17576681; ISO from CTD PMID:9560283
- Gatm (glycine amidinotransferase): ISO from ClinVar PMID:25741868

Further genes annotated to more specific terms (9):
Ap2s1, Slc34a3, Hprt1, Alpl, Ocrl, Pik3r1, Grhpr, Prps1, Gna11

Identifier: DOID:12678
Synonyms: hypercalcemia disease; hypercalcemias; Milk Alkali Syndrome
Parent terms: is a calcium metabolism disease; is a Water-Electrolyte Imbalance
Child terms with annotated genes: familial hypocalciuric hypercalcemia (8); SHORT syndrome (1); Infantile Hypercalcemia (4)
